Gene set: axonal defasciculation (GO:0007414)
Species: Drosophila melanogaster
Database: FlyEnrichr library GO Biological Process GeneRIF
Set type: genes linked to the term through PubMed papers that mention both

Genes (9):
arm, CG42637, fru, Mmp1, Mmp2, PlexA, Rap1, Rho1, shg
